GO term: ER to Golgi transport vesicle membrane
Species: Drosophila melanogaster
Database: Gene Ontology annotations
Description: The lipid bilayer surrounding a vesicle transporting substances from the endoplasmic reticulum to the Golgi.
Identifier: GO:0012507
Synonyms: COPII coated vesicle membrane; endoplasmic reticulum to Golgi transport vesicle membrane; endoplasmic reticulum-Golgi transport vesicle membrane; ER to Golgi constitutive secretory pathway transport vesicle membrane; ER-Golgi transport vesicle membrane
Parent terms: is a transport vesicle membrane; is a coated vesicle membrane; part of COPII-coated ER to Golgi transport vesicle
Child terms with annotated genes: COPII vesicle coat (6)
Aspect: cellular component
Evidence codes: IBA biological aspect of ancestor; IEA electronic annotation; ISS sequence or structural similarity

Genes annotated directly (1):
- Sec22 (Secretory 22): is active in, IBA | located in, ISS PMID:15544955

Genes annotated directly: located in, IEA (6):
- CG5969 (uncharacterized protein)
- SCAP (SREBP cleavage activating protein)
- Sec13 (Secretory 13)
- Sec23 (Secretory 23)
- Sec24AB (Secretory 24AB)
- Sec24CD (Secretory 24CD)

Genes annotated directly: is active in, IBA (4):
- Membrin (membrin)
- p115 (p115)
- Sec16 (Secretory 16)
- Vti1a (Vesicle transport through interaction with t-SNAREs 1a)

Further genes annotated to more specific terms (2):
Sar1, Sec31
